adult fruitless aSP-f (female) neuron
Drosophila melanogaster, Alliance of Genome Resources curated wild-type expression

Adult fruitless aSP-f neuron of the female. It has sex-specific arborization in a female-enlarged region of the superior protocerebrum (Cachero et al., 2010; Kohl et al., 2013).

Identifier: FBbt:00110459
Synonyms: adult female fruitless aSP5 neuron; female DC1 neuron
Parent terms: is a adult fruitless aSP-f neuron; part of female organism

Genes expressed here (2):
- fru (fruitless): (adult stage, in situ reporter) PMID:21124455; (adult stage, in situ reporter) PMID:20832311
- Tk (Tachykinin): (adult stage, immunohistochemistry) PMID:24439378; (adult stage, in situ reporter) PMID:24439378
